interstitial cystitis
Xenopus laevis, Alliance of Genome Resources disease annotations

A condition with recurring discomfort or pain in the URINARY BLADDER and the surrounding pelvic region without an identifiable disease. Severity of pain in interstitial cystitis varies greatly and often is accompanied by increased urination frequency and urgency.

Identifier: DOID:13949
Synonyms: interstitial cystitides; painful bladder syndrome; ulcerative cystitis
Parent terms: is a cystitis
Evidence codes: IEA electronic annotation

Associated genes (14):
- csf1.S (colony stimulating factor-1 S homeolog): implicated via orthology, IEA based on CSF1 (Hsa)
- adrb2.S (adrenoceptor beta 2 S homeolog): implicated via orthology, IEA based on ADRB2 (Hsa)
- crp.L (C-reactive protein, pentraxin-related L homeolog): marker via orthology, IEA based on CRP (Hsa)
- ngf.S (nerve growth factor S homeolog): marker via orthology, IEA based on NGF (Hsa)
- adrb2.L (adrenoceptor beta 2 L homeolog): implicated via orthology, IEA based on ADRB2 (Hsa)
- mki67.L (marker of proliferation Ki-67 L homeolog): marker via orthology, IEA based on MKI67 (Hsa)
- mki67.S (marker of proliferation Ki-67 S homeolog): marker via orthology, IEA based on MKI67 (Hsa)
- ngf.L (nerve growth factor L homeolog): marker via orthology, IEA based on NGF (Hsa)
- crp.4.L (C-reactive protein, pentraxin-related, gene 4 L homeolog): marker via orthology, IEA based on CRP (Hsa)
- crp.2.S (C-reactive protein, pentraxin-related, gene 2 S homeolog): marker via orthology, IEA based on CRP (Hsa)
- vcam1.L (vascular cell adhesion molecule 1 L homeolog): marker via orthology, IEA based on VCAM1 (Hsa)
- crp.2.L (C-reactive protein, pentraxin-related, gene 2 L homeolog): marker via orthology, IEA based on CRP (Hsa)
- vcam1.S (vascular cell adhesion molecule 1 S homeolog): marker via orthology, IEA based on VCAM1 (Hsa)
- mtor.L (mechanistic target of rapamycin kinase L homeolog): marker via orthology, IEA based on MTOR (Hsa)
